Gene list: sodium ion homeostasis (GO:0055078)
Species: Danio rerio
Database: FishEnrichr library GO Biological Process GeneRIF Predicted zscore
Set type: genes predicted for the term from their co-expression with genes already linked to it

Genes (58):
acvrl1, aldh1l1, atp1a1a.2, atp1a1a.5, bmp2a, cdkn1d, cisha, clcn2c, cldn15lb, cxcl8b.1, cyp1a, dio1, diras1b, epas1b, epcam, erbb3a, erbb3b, foxi3a, foxq1a, foxq1b, gadd45aa, gadd45ab, gata3, gcm2, gh1,
gpx4a, grhl1, hamp, hnf1ba, ifi30a, igfbp1a, igfbp2a, ihha, klf6a, klf9, mavs, met, mmp11a, myo1cb, optn, pax1b, pax9, pmaip1, pomca, ptgdsb.1, ptgs2a, rbp4, satb2, shbg, slc12a10.2,
slc12a3, slc4a2a, slco1d1, smtlb, sod1, stat3, tfa, wnt9b
